Organism: Homo sapiens
Source: Harmonizome dataset DrugBank Drug Targets
Set type: drug
Association: protein-drug associations by manual literature curation
Measurement: association by literature curation

Genes (15):
- ABCB1 (ATP binding cassette subfamily B member 1)
- ABCC1 (ATP binding cassette subfamily C member 1 (ABCC1 blood group))
- ABCC2 (ATP binding cassette subfamily C member 2)
- SLC16A1 (solute carrier family 16 member 1)
- SLC22A1 (solute carrier family 22 member 1)
- SLC22A11 (solute carrier family 22 member 11)
- SLC22A2 (solute carrier family 22 member 2)
- SLC22A4 (solute carrier family 22 member 4)
- SLC22A5 (solute carrier family 22 member 5)
- SLC22A6 (solute carrier family 22 member 6)
- SLC22A7 (solute carrier family 22 member 7)
- SLC22A8 (solute carrier family 22 member 8)
- SLCO1A2 (solute carrier organic anion transporter family member 1A2)
- SLCO1B1 (solute carrier organic anion transporter family member 1B1)
- SLCO3A1 (solute carrier organic anion transporter family member 3A1)

Set: Aminohippurate
Link: http://www.drugbank.ca/drugs/DB00345
